Organism: Homo sapiens
Source: miEAA, GO Annotations indirect mature

microRNAs (4):
- hsa-let-7c-5p
- hsa-miR-17-5p
- hsa-miR-25-3p
- hsa-miR-335-5p

microRNA set: suramin binding (GO:0043924)
